Organism: Homo sapiens
Source: DSigDB
Evidence: ChEMBL activity

Targets (2):
- STAT3 (signal transducer and activator of transcription 3)
- STAT5A (signal transducer and activator of transcription 5A)

Compound: AZD1480
